Organism: Mus musculus
Source: miEAA, GO Annotations indirect mature

microRNAs (3):
mmu-miR-337-3p, mmu-miR-1950, mmu-miR-3074-5p

microRNA set: intracellular cyclic nucleotide activated monoatomic cation channel activity (GO:0005221)
